Organism: Homo sapiens
Source: Human Phenotype Ontology gene annotations

Genes with this phenotype in their diseases (4):
- BRCC3 (BRCA1/BRCA2-containing complex subunit 3): Moyamoya angiopathy-short stature-facial dysmorphism-hypergonadotropic hypogonadism syndrome (ORPHA:280679, frequent)
- WSB2 (WD repeat and SOCS box containing 2): Luo-Agrawal neurodevelopmental syndrome (OMIM:621552, 1/1)
- DNA2 (DNA replication helicase/nuclease 2): DNA2-related mitochondrial DNA deletion syndrome (ORPHA:352470, frequent)
- TRIO (trio Rho guanine nucleotide exchange factor): Micrognathia-recurrent infections-behavioral abnormalities-mild intellectual disability syndrome (ORPHA:476126, occasional)

Further genes annotated to more specific terms (1):
IGF1

Phenotype: Congenital ptosis
Identifier: HP:0007970
Synonyms: Congenital drooping upper eyelid
Parent terms: is a Ptosis
Child terms with annotated genes: Congenital bilateral ptosis (1)
